# atypical depressive disorder

Organism: Homo sapiens
Source: Harmonizome dataset DISEASES Text-mining Gene-Disease Association Evidence Scores
Set type: disease
Association: gene-disease associations from automated text-mining of biomedical literature
Measurement: association by text-mining

A mood disorder that is characterized by mood reactivity (paradoxical anhedonia) and positivity, significant weight gain or increased appetite (comfort eating), excessive sleep or somnolence (hypersomnia), a sensation of heaviness in limbs known as leaden paralysis, and significant social impairment as a consequence of hypersensitivity to perceived interpersonal rejection. (Human Disease Ontology, DOID_12294)

Genes (3):
MAOA, LEP, POMC
